Organism: Homo sapiens
Source: ChEA3 tissue library, ovary
Content: genes co-expressed with the factor in samples of this tissue

Co-expressed genes (300):
KRTAP4-1, RP11-1217F2.9, CPLANE1, TLK1P1, HORMAD1, RP11-252O18.3, CTAGE16P, NOTCH2NLA, ZNF507, CTAGE11P, GPR171, AGGF1P3, ERMN, OR7E117P, RP11-365D23.4, CYP3A7-CYP3A51P, RPL21P32, BAZ2B, THAP12P2, ETF1P1, CTD-2083E4.5, SETP11, RP3-415N12.1, HIGD1C, ETV3L,
RP11-310H4.6, CCDC30, MTND1P34, U91328.2, RP11-5A11.2, RPL5P18, AL121657.4, HNRNPA1P73, RP11-332O19.2, FARSBP1, RP11-42O15.2, MTCO3P17, RP11-317B7.2, SCG3, ZFP30, RPS3AP39, AC126544.4, RP11-107K17.2, MTND2P40, POLR3C, COX6CP8, NPM1P28, ZNF736P8Y, FAM133CP, RP11-18B3.3,
AC006328.1, AC012005.2, RP11-2G17.1, CTA-415G2.2, RP13-93L13.1, RP11-102M11.1, RP11-561N12.2, SPATA31C1, BNIP3P29, AC005776.1, IL6STP1, RP11-204E4.4, SETP22, SEL1L2, TERF1P1, NF1P12, BTBD10P2, RMI1, HNRNPA1P36, AC023128.2, AC092106.1, RP11-481A20.10, B3GAT2, PPATP1, RP11-22B10.3,
GPX1P2, OR4A14P, AC139103.1, IL33R, RP11-257I8.1, HNRNPA1P11, AC138517.6, MPHOSPH8, RP11-484D2.3, RAB41, KIAA1143, MTA3, RPL12P14, ZNF849P, SCAPER, AC124914.3, HNRNPKP3, ZNF44, RP11-382H24.2, CBX3P5, RP11-365O16.5, PFN1P2, HNRNPA1P37, SLC9A9, RP3-405J10.5,
ANKRD12, RP11-359H18.2, RPL31P58, FZD4, ZNF285, CDCA3, RP11-302F12.2, RP11-478B9.3, AC009963.6, HNRNPCP8, LGI2, RP11-1074O12.1, KIF27, AC105402.2, RP1-190J20.2, KIF5B, LSMEM1, RPL31P7, OR7E33P, ANKRD62P1, UBE2Q2P6, RP6-24A23.6, MTND4P13, HNRNPA1P13, CNOT6LP1,
KRABD2, GMEB1, DUTP2, TMOD4, RPL21P129, XRN1, ZNF37A, TAS2R19, CEP162, RP11-193I22.2, GSX2, RP11-58A17.2, RPL12P4, DCAF13P3, ST13P10, IKZF3, AC007326.9, RP11-744D14.1, SETP20, ADAP1, UBTFL9, SEPTIN14P12, RPS10P3, NTSR2, RP11-474L11.5,
AP000866.1, TBC1D19, RP11-531F16.3, RPL5P17, N4BP2, HNRNPDP1, TAS2R63P, VSX2, SETP21, IMMP1LP1, RNF144A, RPL17P26, RP11-927P21.5, C9orf152, ICE2, RPS3AP46, CTC-463N11.1, SETP3, CTAGE6, RP11-616M17.1, HSPA8P11, AC079248.1, ZNF92, PBX1, KCNK2,
SETP5, AC004019.10, RP11-446E9.1, NAP1L2, RPL17P20, DORIP1, CUL4AP1, SLC9A7, RPS13P2, RP11-9D8.1, TTC21B, USP9YP21, RP11-729L2.2, OPRD1, RPL21P127, CCDC144BP, PLEKHA4, ZSCAN4, CDK20, UBE2V1P2, HNRNPA3P8, HNRNPA1P12, CALM2P4, CLCN5, PDCL3P4,
DMXL2, HAUS6P1, MTND4LP5, TDRD1, THAP12P3, HNRNPA1P43, SLC25A52, SETP14, RHOXF2B, RP11-557F20.2, CTD-2542C24.14, SLC16A6P1, HMGB3P15, USP46, HSPA8P18, LDHBP2, HNRNPKP2, FAM186A, PARP15, CEP44, RAB39A, RP11-56B16.2, RP4-714D9.4, RRN3P2, RP11-1217F2.22,
ANGEL2, ZNF98, HSP90B3P, E2F6P4, RP6-22P16.1, DYNLT2, HSPA14, CEP83, ZNF852, NPM1P48, COA1, CNTLN, TBC1D12, RP11-47I22.4, ASTE1, RPS4XP1, NDUFB9P2, TSNAX-DISC1, LHFPL5, ARF1P2, TRAPPC3L, CASP8AP2, RP11-673D15.9, CADM2, OCLM,
FBXL2, LRRC9, RP11-673D15.8, TYW3, RP11-495P10.10, KRT8P22, MTND6P4, RP11-206F17.2, NSRP1P1, RPS15AP10, RRN3P1, CCDC13, DENND4A, SETSIP, CSNK2A3, SHISA9, RHOXF2, FSD2, SPP2, HNRNPA1P52, SRD5A1, SPICE1, ZNF85, DDX3Y, MLLT10,
RP11-39C10.1, RANBP17, KDM3A, NDE1, ATRX, MED6, ZNF699, PTPRO, ATAD2B, TXNDC8, TAS2R15P, TBC1D31, NKAPP1, IGSF5, USP45, ZNF182, BRCC3, CTC-308K20.3, RP11-430L17.1, NDUFS4, NPHP3, TMEM178A, VN1R81P, ZNF391, RPL12P17

Transcription factor: IKZF2 (IKAROS family zinc finger 2)
